Relations of Homo sapiens WASF2 in MSigDB transcription factor motif sets, through Pathway Commons

WASF2 has its expression controlled by BACH1; BPTF; E2F1; ELK1; ETV4; FOXF2; IRF1; JUN; LEF1; NKX2-1; NR3C1; PAX4; PCBP1; SMAD4; SP1; SPI1; TP53.